Gene set: HEC116
Species: Homo sapiens
Database: Harmonizome dataset DepMap CRISPR Gene Dependency
Description: Endometrial Carcinoma cell line (Cancer Dependency Map)
Link: https://depmap.org/portal/cell_line/ACH-001518
Set type: cell line
Association: gene-cell line associations by sensitivity of cell line to gene knockdown
Measurement: relative cell proliferation

Genes (428):
SLC25A13 PCCA CHD3 NADK2 BCAT2 CCL24 ETFDH LRRC3 ETFA ZMYM6 ZP3 KAT2B MYLK3 C5orf24 PNPLA4 RXFP1 ALDH4A1 OTP CPLX1 SIRPB1 SORBS1 ELMO1 H1-7 TRPM3 COL22A1
AMER2 PIRT TMED1 APOE DOK2 AIMP2 SLC25A29 NUDT5 TCHP HIBADH CBS TAAR5 ITGA4 TBX19 MMUT IRGM LRCH2 WHRN GJC1 SLC38A1 TRIM49B PNPLA2 C2orf69 PRDM2 SBF2
NCKAP5 TSKS CD80 AJUBA PIERCE1 PTGFRN ZDHHC16 PRICKLE2 SIDT1 ZBTB20 TRIM68 ZNF18 PCDHGB3 CYP21A2 RASSF1 SYNGR4 PAX8 ENOX2 ZG16B POR ZNF343 C7orf57 CKM UBQLN3 ATP13A2
BCKDK TREML1 FBXW12 DBT GALNT5 KRTAP19-5 DNASE1L1 THEM4 SPINK8 RNF14 SLURP2 GLUL PBLD OR10A3 ZBED2 PSME2 FLACC1 HHLA2 PRSS8 RECQL5 SNX20 DNMBP LRRC71 OR10K2 SIAH3
ATG16L2 YBX2 UPRT PAQR7 TMIGD1 ESRRB SLCO5A1 OR13C9 SELE KGD4 OR8B4 OR1L1 TUBA3E CRLF3 SMURF1 TMEM223 GPR68 CUL7 ERMAP PRSS21 PNPLA3 ARSH CSNK2A2 MAGEB2 NQO2
C20orf144 ARHGAP29 SOCS6 OR5AU1 ABL2 ARFGAP1 KRT19 HNRNPA3 PRKACG FBXL15 NRG3 PLEKHB2 TASL CLDN17 IQCF1 HOMER3 S100Z KLF2 ZBED3 FBXO46 AOPEP SRGAP1 OXTR ZNF778 SLC25A10
HS3ST4 CAMK2A RNF7 ARIH2 PPP1R37 PLEKHG3 CST9L SLC67A2 KCTD16 LAT2 VPS4B C9orf85 PRAMEF12 APOL6 PEBP1 SPATA12 GPR52 ZNF653 FRMD3 EDAR EPB41 C1orf216 TRIB3 PRELID3A DPY19L2
ZRANB3 POM121L12 SLFN12L PLEKHH3 CALU GM2A OGG1 TGFA STING1 STXBP1 CYB5D2 CRYBA1 ITIH1 OR6K3 ATG14 OR7G3 PPTC7 PSD4 CFAP70 SLC25A12 BHMT2 ITLN2 IRAK1BP1 VEGFA PTGDS
ALMS1 NPY2R MYO1G RHCE SECISBP2 SGMS1 HDAC10 DCBLD1 CTNS AIMP1 SLIT1 A3GALT2 FKRP NFYA RRP1B ATG101 MUSTN1 MYBPHL ARHGAP31 ACP2 SIX3 TSSK6 CACNA2D2 BRWD3 TRIM43
BIK PYY SLN NR3C2 MEGF8 LRP2 SOHLH2 PLA2G15 MRGPRE RNF152 C2CD5 BCKDHB SLC1A5 APBA1 PLBD2 KCNIP3 GUCY1A1 RGS6 PPM1F MTCL1 CALD1 TPSG1 NPDC1 PCDHA10 TRIM2
B3GNT3 OR4K13 F5 IL15 UBA7 KEAP1 CXXC4 LMO1 KIF9 SLCO1C1 FKBP1B CTDSP2 TTC38 C20orf141 CHCHD6 CCT6B DIP2C IL17F OR51I1 BAIAP2L2 COL4A6 CDCP2 CAPN5 TGM5 MANEAL
SCX DIPK1C UBXN4 C21orf58 TMEM233 ASAP3 CDV3 TXNDC17 CREB1 TMEM145 KLF15 TFF1 GAP43 PNMA8A CIZ1 POGZ EGFL7 UBE2Z UBE2B ZNF212 CCK CREB3L3 PON1 AMIGO3 FBXO44
GOT2 UBASH3A DVL3 LIPT1 UCMA SLC9A8 MPP4 PRSS33 CYP4B1 AKTIP HMSD SYPL2 TNFRSF10C PROK2 HOGA1 ADPRHL1 TAF1L ZFR2 LRIT3 PTPRM EGLN1 NSG1 NICN1 HEXIM2 EPB41L5
CCDC74B CBLN1 FLT3LG MEI4 PHETA2 ADGRG5 RLIM KRTAP19-8 TULP1 ZNF513 GABARAPL1 MAP7D3 TRPV1 CRAMP1 GSTM3 ABHD16B CYSTM1 SLC17A4 SLC25A20 PTPRZ1 OR10K1 CLDN9 PC CIMIP4 ITIH4
PPP1R3C LIPT2 GARIN5A KMT2B TMEM151B FMO4 PPM1K ATG10 GALC HPRT1 IKZF4 HBB CEP85 MAP3K13 PTPN13 INPPL1 KLRF1 KCTD6 TGFBI TBXAS1 PLSCR2 NOTCH2 SLC13A2 SYNPO2L MYCBP
IL4I1 CYP1B1 TUSC2 FRRS1L KCNIP2 IMPDH1 HMOX2 LILRB5 DCSTAMP PTPN12 CFAP69 METTL24 FNDC8 FZD9 EN2 IER3IP1 GAST TESC VAMP8 SLC5A9 AMT ANO3 EEF1AKMT3 ZNF280A CNKSR3
CADM1 OR5P3 ITGA9 PHGR1 M6PR ADM5 KL SCT EDEM1 NR4A3 SLC6A17 PTH1R CALN1 KCNRG TAS2R13 IRX6 FRMD6 ABHD14A NT5DC2 SACK1F COX7A2L BID RNF185 RNF17 RFLNA
ROS1 MGA CLEC4C
